microRNA set: GO0051393 alpha actinin binding
Species: Mus musculus
Database: miEAA, miRWalk GO mature

microRNAs (6):
- mmu-miR-124-3p
- mmu-miR-223-3p
- mmu-miR-26a-5p
- mmu-miR-30e-5p
- mmu-miR-324-3p
- mmu-miR-362-5p
